Set: Cells - Cultured Fibroblasts Female 70-79
Species: Homo sapiens
Database: Enrichr library GTEx Tissues V8 2023
Set type: genes expressed above or below average in a tissue or tissue sample
Resource: https://gtexportal.org/home/

Up-regulated or higher (100):
- NECTIN3 (nectin cell adhesion molecule 3)
- TK1 (thymidine kinase 1)
- STEAP1 (STEAP family member 1)
- CKAP4 (cytoskeleton associated protein 4)
- MCM10 (minichromosome maintenance 10 replication initiation factor)
- PRR11 (proline rich 11)
- POMK (protein O-mannose kinase)
- NDC80 (NDC80 kinetochore complex component)
- ADAMTS6 (ADAM metallopeptidase with thrombospondin type 1 motif 6)
- ARSJ (arylsulfatase family member J)
- AURKA (aurora kinase A)
- KIF20B (kinesin family member 20B)
- ARHGAP11A (Rho GTPase activating protein 11A)
- TOP2A (DNA topoisomerase II alpha)
- FANCB (FA complementation group B)
- LOX (lysyl oxidase)
- CEP55 (centrosomal protein 55)
- NT5E (5'-nucleotidase ecto)
- DDIAS (DNA damage induced apoptosis suppressor)
- TRPA1 (transient receptor potential cation channel subfamily A member 1)
- GNPNAT1 (glucosamine-phosphate N-acetyltransferase 1)
- KIF20A (kinesin family member 20A)
- CCNA2 (cyclin A2)
- SKA3 (spindle and kinetochore associated complex subunit 3)
- KIF14 (kinesin family member 14)
- RACGAP1 (Rac GTPase activating protein 1)
- SPC24 (SPC24 component of NDC80 kinetochore complex)
- CKAP2L (cytoskeleton associated protein 2L)
- FOXM1 (forkhead box M1)
- RFX8 (regulatory factor X8)
- RRM2 (ribonucleotide reductase regulatory subunit M2)
- NCAPG2 (non-SMC condensin II complex subunit G2)
- NEIL3 (nei like DNA glycosylase 3)
- GINS4 (GINS complex subunit 4)
- HAS2 (hyaluronan synthase 2)
- PSG5 (pregnancy specific beta-1-glycoprotein 5)
- TUBB (tubulin beta class I)
- IGF2BP2 (insulin like growth factor 2 mRNA binding protein 2)
- CLSPN (claspin)
- CALU (calumenin)
- CDK1 (cyclin dependent kinase 1)
- IQGAP3 (IQ motif containing GTPase activating protein 3)
- CDCA7L (cell division cycle associated 7 like)
- DCBLD2 (discoidin, CUB and LCCL domain containing 2)
- CDC6 (cell division cycle 6)
- DLGAP5 (DLG associated protein 5)
- MME (membrane metalloendopeptidase)
- PRSS12 (serine protease 12)
- MELK (maternal embryonic leucine zipper kinase)
- KIF23 (kinesin family member 23)
- DEPDC1 (DEP domain containing 1)
- KIF4A (kinesin family member 4A)
- PRKDC (protein kinase, DNA-activated, catalytic subunit)
- COL6A3 (collagen type VI alpha 3 chain)
- TUBA1C (tubulin alpha 1c)
- EMC1 (ER membrane protein complex subunit 1)
- PSG9 (pregnancy specific beta-1-glycoprotein 9)
- SMC4 (structural maintenance of chromosomes 4)
- ECT2 (epithelial cell transforming 2)
- FGF5 (fibroblast growth factor 5)
- CENPF (centromere protein F)
- LMNB2 (lamin B2)
- DTYMK (deoxythymidylate kinase)
- IKBIP (IKBKB interacting protein)
- CD109 (CD109 molecule)
- SERPINE1 (serpin family E member 1)
- CENPI (centromere protein I)
- PRC1 (protein regulator of cytokinesis 1)
- STEAP1B (STEAP family member 1B)
- SHCBP1 (SHC binding and spindle associated 1)
- RNASEH2A (ribonuclease H2 subunit A)
- ANXA2 (annexin A2)
- TPX2 (TPX2 microtubule nucleation factor)
- BIRC5 (baculoviral IAP repeat containing 5)
- DIAPH3 (diaphanous related formin 3)
- KPNA2 (karyopherin subunit alpha 2)
- KIF18B (kinesin family member 18B)
- NCAPG (non-SMC condensin I complex subunit G)
- UHRF1 (ubiquitin like with PHD and ring finger domains 1)
- UBE2C (ubiquitin conjugating enzyme E2 C)
- HMGA2 (high mobility group AT-hook 2)
- GTSE1 (G2 and S-phase expressed 1)
- SPDL1 (spindle apparatus coiled-coil protein 1)
- CENPA (centromere protein A)
- POLE2 (DNA polymerase epsilon 2, accessory subunit)
- ASPM (assembly factor for spindle microtubules)
- CCBE1 (collagen and calcium binding EGF domains 1)
- RRM1 (ribonucleotide reductase catalytic subunit M1)
- TRIP13 (thyroid hormone receptor interactor 13)
- ERCC6L (ERCC excision repair 6 like DNA helicase)
- ABL2 (ABL proto-oncogene 2, non-receptor tyrosine kinase)
- TRNP1 (TMF1 regulated nuclear protein 1)
- SSR3 (signal sequence receptor subunit 3)
- CCNB1 (cyclin B1)
- BMPER (BMP binding endothelial regulator)
- CENPE (centromere protein E)
- DHFR (dihydrofolate reductase)
- CDC20 (cell division cycle 20)
- LOXL2 (lysyl oxidase like 2)
- HS3ST3A1 (heparan sulfate-glucosamine 3-sulfotransferase 3A1)
